# cellular response to copper ion

Organism: Escherichia coli K-12
Source: Gene Ontology annotations
Aspect: biological process
Evidence codes: IEP expression pattern; IMP mutant phenotype

Any process that results in a change in state or activity of a cell (in terms of movement, secretion, enzyme production, gene expression, etc.) as a result of a copper ion stimulus.

Genes annotated directly (2):
- copA (Cu(+) exporting P-type ATPase;soluble Cu(+) chaperone): acts upstream of or within, IEP PMID:10639134
- cusS (sensor histidine kinase CusS): acts upstream of or within, IMP PMID:11004187; IMP PMID:22348296; IMP PMID:30530842

Identifier: GO:0071280
Synonyms: cellular response to copper
Parent terms: is a response to copper ion; is a cellular response to metal ion
